Organism: Homo sapiens
Source: DGIdb

Targets (5):
- NPC1 (NPC intracellular cholesterol transporter 1): DTC
- RAB9A (RAB9A, member RAS oncogene family): DTC
- SMN1 (survival of motor neuron 1, telomeric): DTC
- SMN2 (survival of motor neuron 2, centromeric): DTC
- TP53 (tumor protein p53): DTC

Compound: 7-METHOXYISOFLAVONE
